Compound: Vinzam
Species: Homo sapiens
Database: DSigDB
Evidence: text mining of abstracts

Genes named with it (29):
- OPTN (optineurin): PMID 20335158, 23116022, 21417583, 20400725, 21418327, 24716633
- IL1B (interleukin 1 beta): PMID 22993937, 23311173, 20400725, 23199585, 23028440
- SULT2A1 (sulfotransferase family 2A member 1): PMID 19901861, 23231450, 23156042, 23686458, 21160459
- CYGB (cytoglobin): PMID 21242274, 23406766, 22852287, 22372724, 23778904, 21142266
- CD4 (CD4 molecule): PMID 20729925, 23407315, 22529455, 21388558, 20228024, 23415729
- PLXNA3 (plexin A3): PMID 21124889, 19692356, 24179112, 20619683, 24762681
- TNF (tumor necrosis factor): PMID 20335158, 24018177, 23311173, 20400725, 20128647, 24371377
- KSR1 (kinase suppressor of ras 1): PMID 22117171, 22221354, 21690279, 24522098, 23272255, 21537092
- TLR4 (toll like receptor 4): PMID 22059997, 20570573, 21900488, 23099154, 23099154, 19897561
- MAPK3 (mitogen-activated protein kinase 3): PMID 21195124, 21438755, 23380724, 22205500, 24631273
- ARCN1 (archain 1 coat protein complex I subunit delta): PMID 22754891, 23185822, 24229360, 23882354, 23352223, 22303737
- SGCD (sarcoglycan delta): PMID 24638323, 24638285, 24638383, 24638334, 24638335, 24638463
- HLP (hyperkeratosis lenticularis perstans): PMID 21242274, 23406766, 23847265, 21480191, 21480191, 22372724
- MPO (myeloperoxidase): PMID 21098694, 24366582, 22677362, 24565171, 22595153, 21276737
- IRF6 (interferon regulatory factor 6): PMID 20416090, 24371377, 23462295, 21507332, 24417187, 21726210
- MUC5AC (mucin 5AC, oligomeric mucus/gel-forming): PMID 24556631, 21600177, 22577246, 24910464, 20619258, 23380724
- RNASEH2A (ribonuclease H2 subunit A): PMID 21195124, 21195124, 20619258, 22766066, 22766066, 24631273
- MMP9 (matrix metallopeptidase 9): PMID 21740970, 24366582, 21600177, 21600177, 23065774, 23248239
- IL10 (interleukin 10): PMID 20400725, 20683261, 24371377, 21848430, 23462295, 24565171
- IL6 (interleukin 6): PMID 22993937, 20335158, 20400725, 22697905, 24750386, 21848430
- ATP8A2 (ATPase phospholipid transporting 8A2): PMID 21812004, 21911560, 23680642, 22764569, 24782093
- IL2 (interleukin 2): PMID 23311173, 24945651, 24750839, 24750839, 21554873
- LNPEP (leucyl and cystinyl aminopeptidase): PMID 21081549, 21653933, 19884376, 21428405, 24637681, 22820696
- ACKR5 (atypical chemokine receptor 5): PMID 21418327, 21276737, 21726210, 23028440, 23229721, 22131344
- BBS9 (Bardet-Biedl syndrome 9): PMID 21563685, 24250672, 23494651, 22344571, 21073024
- HBB (hemoglobin subunit beta): PMID 23441920, 24913532, 22912697, 24638334, 24638335
- CDT1 (chromatin licensing and DNA replication factor 1): PMID 21812004, 23292024, 20621639, 20724802, 20724802, 22764569
- IL27 (interleukin 27): PMID 23415729, 23415729, 23415729, 22490409, 22490409, 22490409
- CSH1 (chorionic somatomammotropin hormone 1): PMID 20823436, 23384407, 21839135, 23849332, 24071028, 20211548
